GO term: inhibitory postsynaptic potential
Species: Macaca mulatta
Database: Gene Ontology annotations
Description: A process that causes a temporary decrease in postsynaptic membrane potential due to the flow of negatively charged ions into the postsynaptic cell. The flow of ions that causes an IPSP is an inhibitory postsynaptic current (IPSC) and makes it more difficult for the neuron to fire an action potential.
Identifier: GO:0060080
Synonyms: regulation of inhibitory post-synaptic membrane potential
Parent terms: is a regulation of postsynaptic membrane potential; part of chemical synaptic transmission, postsynaptic
Aspect: biological process
Evidence codes: IBA biological aspect of ancestor; IEA electronic annotation

Genes annotated directly (3):
- INSYN2A (inhibitory synaptic factor 2A): involved in, IBA
- INSYN1 (inhibitory synaptic factor 1): involved in, IBA; IEA
- GABRB3 (gamma-aminobutyric acid type A receptor subunit beta3): involved in, IEA
